# Formation Of Annular Gap Junctions R-HSA-196025

Organism: Homo sapiens
Source: Enrichr library Reactome 2022
Set type: genes taking part in a curated pathway
Resource: https://reactome.org/download-data

Genes (9):
AP2M1 CLTA CLTB CLTC CLTCL1 DAB2 DNM1 DNM2 GJA1
